Organism: Homo sapiens
Source: Human Phenotype Ontology gene annotations
Further genes annotated only to more specific terms: 3454

Genes with this phenotype in their diseases (28):
- RPL11 (ribosomal protein L11): Diamond-Blackfan anemia (ORPHA:124, frequent)
- RPS17 (ribosomal protein S17): Diamond-Blackfan anemia (ORPHA:124, frequent)
- GATA1 (GATA binding protein 1): Diamond-Blackfan anemia (ORPHA:124, frequent)
- ADA2 (adenosine deaminase 2): Diamond-Blackfan anemia (ORPHA:124, frequent)
- RPL8 (ribosomal protein L8): Diamond-Blackfan anemia (ORPHA:124, frequent)
- RPS27 (ribosomal protein S27): Diamond-Blackfan anemia (ORPHA:124, frequent)
- AHDC1 (AT-hook DNA binding motif containing 1): AHDC1-related intellectual disability - obstructive sleep apnea - mild dysmorphism syndrome (OMIM:615829, 1/1)
- RPL15 (ribosomal protein L15): Diamond-Blackfan anemia (ORPHA:124, frequent)
- RPS28 (ribosomal protein S28): Diamond-Blackfan anemia (ORPHA:124, frequent)
- RPS29 (ribosomal protein S29): Diamond-Blackfan anemia (ORPHA:124, frequent)
- RPS26 (ribosomal protein S26): Diamond-Blackfan anemia (ORPHA:124, frequent)
- RPS10 (ribosomal protein S10): Diamond-Blackfan anemia (ORPHA:124, frequent)
- TSR2 (TSR2 ribosome maturation factor): Diamond-Blackfan anemia (ORPHA:124, frequent)
- CDC73 (cell division cycle 73): hyperparathyroidism 2 with jaw tumors (OMIM:145001)
- RPS20 (ribosomal protein S20): Diamond-Blackfan anemia (ORPHA:124, frequent)
- RPL9 (ribosomal protein L9): Diamond-Blackfan anemia (ORPHA:124, frequent)
- RPL5 (ribosomal protein L5): Diamond-Blackfan anemia (ORPHA:124, frequent)
- RPS24 (ribosomal protein S24): Diamond-Blackfan anemia (ORPHA:124, frequent)
- HEATR3 (HEAT repeat containing 3): Diamond-Blackfan anemia (ORPHA:124, frequent)
- RPL26 (ribosomal protein L26): Diamond-Blackfan anemia (ORPHA:124, frequent)
- RPL31 (ribosomal protein L31): Diamond-Blackfan anemia (ORPHA:124, frequent)
- RPL27 (ribosomal protein L27): Diamond-Blackfan anemia (ORPHA:124, frequent)
- RPS7 (ribosomal protein S7): Diamond-Blackfan anemia (ORPHA:124, frequent)
- RPL35A (ribosomal protein L35a): Diamond-Blackfan anemia (ORPHA:124, frequent)
- RPS19 (ribosomal protein S19): Diamond-Blackfan anemia (ORPHA:124, frequent)
- RPL35 (ribosomal protein L35): Diamond-Blackfan anemia (ORPHA:124, frequent)
- RPS15A (ribosomal protein S15a): Diamond-Blackfan anemia (ORPHA:124, frequent)
- RPL18 (ribosomal protein L18): Diamond-Blackfan anemia (ORPHA:124, frequent)

Phenotype: Abnormality of the head
An abnormality of the head.
Identifier: HP:0000234
Synonyms: Abnormal head; Head abnormality
Parent terms: is a Abnormality of head or neck
Child terms with annotated genes: Abnormality of the face (3164); Abnormal skull morphology (2536); Abnormal scalp morphology (494); Abnormal head blood vessel morphology (86); Craniofacial cleft (693)
